Organism: Mus musculus (genes given as human orthologs)
Source: Harmonizome dataset MPO Gene-Phenotype Associations
Set type: phenotype
Association: gene-phenotype associations from phenotyping studies of knockout mice
Measurement: association by various assays depending on phenotype

Genes (8):
APC2, CD40LG, CDK5RAP2, FGF2, MYCBP2, NDE1, PLAUR, PPT1

Gene set: loss of cortex neurons
loss of neurons in the cortex region of the brain, commonly due to an apoptotic event (Mammalian Phenotype Ontology, MP_0003241)
Link: http://www.informatics.jax.org/searches/Phat.cgi?id=MP:0003241
